Organism: Homo sapiens
Source: Harmonizome dataset NURSA Protein Complexes
Set type: protein complex
Association: protein-protein complex associations by identification of protein in complex recovered using IP-MS
Measurement: protein complex by immuno-precipitation followed by mass spectrometry

Genes (137):
DSC3, EIF4A3, PDHA1, ASMTL, CDYL, TUBB, YWHAZ, TUBB4B, PYGM, HSPA1B, RAVER1, RPLP2, ZSCAN25, MIER1, SEPTIN7, CBR1, RPLP0, NEDD1, SBSN, PDHX, SMARCB1, RABL3, PKM, GLRX, PKP1,
RPS3A, DSCC1, HNRNPK, DDX3X, ACTBL2, HNRNPAB, EPPK1, RUVBL1, PPP6C, HSPB1, NPM1, DSP, PLEC, RPL11, FLG2, S100A16, MEN1, ACTB, EIF2S1, HRNR, ARHGEF2, HDAC1, EZR, RFC5, EEF1A2,
DLST, HSPA8, HNRNPF, SKP1, HSPA6, CFL1, TUBA1B, FEN1, RCOR1, GAPDH, PCBP2, H2BC10, GSTP1, IDE, TGM3, FGF23, DSC2, DDX17, GSN, H2AC8, SERPINB13, PDHB, INPP5J, SEPTIN2, CDSN,
DSG1, ANXA1, P4HB, PCBP1, LUC7L3, DLD, JUP, RPL12, TUBG1, YOD1, CALML3, U2AF2, ANXA2, SFN, DBT, TUBA3E, RFC2, EEF2, TUBB3, HSP90AA1, CSTA, PKD1, TARDBP, SEPTIN9, VIM,
DLAT, PYGB, PGK1, ILF2, TUBG2, SERPINB3, WRNIP1, HSPA5, LGALS7, CALM3, ENO1, GTF3C4, RPS27A, EEF1A1, EIF4A2, TAGLN2, RPL7, DMKN, OGDH, RPL8, LDHA, PRDX2, HSP90AB1, CARM1, PUF60,
TUBA4A, RFC4, ENO3, FAM161A, ILF3, RFC3, CKM, CALML5, ACTC1, DCD, LMNA, SERPINB5

Gene list: BL4249 (PPP2R2B)
